Organism: Homo sapiens
Source: KEA3, ARCHS4.coexp library
Content: genes co-expressed with the kinase across public RNA-seq samples

Co-expressed genes (300):
ABCA2, ABHD8, ABR, ACAP3, ADAM11, ADCY1, ADGRB1, ADGRB2, ADGRL1, ADORA1, AGAP1, AGAP2, AGAP3, AK5, ANKRD24, APBA1, APBB1, APC2, APLP1, ARHGDIG, ARHGEF25, ARHGEF4, ARNT2, ASPHD1, ASPNAT,
ATN1, ATP13A2, ATP1A2, ATP1A3, ATP2B2, ATP2B3, ATP9A, B3GAT1, B4GALNT4, BRSK2, BSN, CA11, CABP1, CACNG3, CACNG7, CADM3, CADM4, CALM3, CALY, CAMK2A, CAMK2B, CAMK2N1, CAMKK1, CAMKK2, CAMKV,
CAMTA2, CASKIN1, CBX7, CDH22, CDK18, CDK5R2, CELF3, CEND1, CEP170B, CERS1, CHD5, CHRM1, CHST1, CLIP3, CLSTN1, CLSTN3, CNTNAP1, CORO2B, CPLX1, CPLX2, CRTC1, CTIF, CTNND2, CTXN1, DAB2IP,
DCTN1, DDN, DGKZ, DIRAS1, DIRAS2, DLG4, DLGAP1, DLGAP3, DNAJB2, DNAJC6, DNM1, DOCK3, DUSP8, DYNLL2, ELAVL3, ELFN2, ENHO, ENO2, EPB41L1, EVI5L, FAIM2, FAM131B, FAM163B, FAM168A, FAM219A,
FBXL16, FBXO2, FBXO41, GABBR1, GABBR2, GABRD, GALNT17, GALNT9, GAS7, GDI1, GIT1, GNAO1, GPR162, GRIK5, GRIN1, GRIN2C, HAPLN4, HCN2, HPCA, HPCAL4, HRH3, HSPA12A, IDS, IGSF8, IQSEC2,
IQSEC3, ITPK1, JPH3, JPH4, KBTBD11, KCNA2, KCNC1, KCNC3, KCNH3, KCNJ4, KCNJ9, KCNQ2, KCNS1, KCNT1, KIAA0513, KIF1A, KIF3C, KIF5A, KIF5C, KIFC2, KLC2, KNDC1, LGI3, LINGO1, LMTK1,
LMTK3, LRP3, LRRC4B, LRTM2, LYNX1, MAP1A, MAP3K10, MAPK11, MAPK8IP1, MAPK8IP2, MAPK8IP3, MAPRE3, MAPT, MBP, MCF2L, MDGA1, MEGF8, MGAT3, MGAT5B, MOBP, MPPED1, MTSS2, MTURN, NAPB, NCDN,
NCS1, NDRG2, NDRG4, NFASC, NGEF, NLGN2, NMNAT2, NPTX1, NPTXR, NRGN, NRXN2, NSG2, NSMF, NXPH3, NYAP1, OLFM1, OPCML, PACSIN1, PALM, PAQR6, PDE2A, PDXP, PDZD4, PHF24, PHYHIP,
PI4KA, PIANP, PIP4K2B, PIP5K1C, PITPNM3, PKD1, PLEKHB1, PNCK, PNMA8B, PPFIA3, PPFIA4, PPP2R2C, PPP2R5B, PPP3R1, PRKAR1B, PRKCG, PRKCZ, PRR36, PRRT1, PRRT2, PSD, PTPN5, RAB3A, RAB6B, RAP1GAP,
RAPGEF4, RASGRF1, RBFOX1, RBFOX3, REEP2, RGS11, RIMS3, RIMS4, RNF112, RNF208, RPH3A, RUNDC3A, RUSC2, SBF1, SCAMP5, SCN1B, SCN2B, SCN4B, SEPTIN3, SEPTIN4, SEPTIN5, SEZ6L2, SH3GL2, SHANK1, SHC3,
SLC12A5, SLC17A7, SLC22A17, SLC25A22, SLC25A23, SLC6A17, SLC8A2, SMIM10L2A, SMIM10L2B, SNAP25, SNAP91, SNCB, SNPH, SPTAN1, SPTBN2, SPTBN4, SRCIN1, STMN3, STX1A, STX1B, STXBP1, SULT4A1, SV2A, SV2B, SYN1,
SYN2, SYNGAP1, SYNGR1, SYP, SYT7, TAFA5, TEF, THRA, TMEM130, TMEM151A, TMEM151B, TMEM179, TMEM59L, TMOD2, TNK2, TOLLIP, TOM1L2, TPPP, TTBK1, TUBB4A, UNC13A, UNC5A, VAMP2, VSTM2L, YWHAG

Kinase: BRSK1 (BR serine/threonine kinase 1)
